# IRES-mediated translation initiation factor activity

Organism: Bos taurus
Source: Gene Ontology annotations
Aspect: molecular function
Evidence codes: IEA electronic annotation

A translation initiation factor activity that enables interaction with internal ribosome entry sites (IRESs) located within mRNA, promoting ribosome recruitment and assembly at internal initiation sites and translation initiation independent of the 5' cap structure.

Genes annotated directly (1):
- EIF2S1 (eukaryotic translation initiation factor 2 subunit alpha): enables, IEA

Identifier: GO:0160297
Parent terms: is a translation initiation factor activity
